phagophore assembly site
Bos taurus, Gene Ontology annotations

Punctate structures proximal to the endoplasmic reticulum which are the sites where the Atg machinery assembles upon autophagy induction.

Identifier: GO:0000407
Synonyms: PAS
Parent terms: is a cellular anatomical structure; part of cytoplasm
Child terms with annotated genes: phagophore assembly site membrane (15)
Aspect: cellular component
Evidence codes: IBA biological aspect of ancestor; IEA electronic annotation; ISS sequence or structural similarity

Genes annotated directly (6):
- ATG7 (autophagy related 7): is active in, IBA | located in, IEA
- ATG13 (autophagy related 13): is active in, IBA | located in, ISS; IEA
- TAX1BP1 (Tax1 binding protein 1): located in, ISS; IEA
- ATG9A (autophagy related 9A): located in, IEA | is active in, IBA
- ATG14 (autophagy related 14): is active in, IEA
- ATG101 (autophagy related 101): is active in, IBA | located in, ISS; IEA

Genes annotated directly: located in, IEA (12):
- BCAS3 (BCAS3 microtubule associated cell migration factor)
- NBR1 (NBR1 autophagy cargo receptor)
- PHAF1 (phagosome assembly factor 1)
- RB1CC1 (RB1 inducible coiled-coil 1)
- SQSTM1 (sequestosome 1)
- ULK1 (unc-51 like autophagy activating kinase 1)
- VMP1 (vacuole membrane protein 1)
- WDR45 (WD repeat domain 45)
- WDR45B (WD repeat domain 45B)
- WIPI1 (WD repeat domain, phosphoinositide interacting 1)
- WIPI2 (WD repeat domain, phosphoinositide interacting 2)
- ZFYVE1 (zinc finger FYVE-type containing 1)

Genes annotated directly: is active in, IBA (8):
SNX30, PIK3C3, ATG9B, BECN2, ULK3, BECN1, ATG3, ATG2A

Further genes annotated to more specific terms (7):
- ATG12 (autophagy related 12)
- ATG16L1 (autophagy related 16 like 1)
- ATG2B (autophagy related 2B)
- ATG5 (autophagy related 5)
- RAB1B (RAB1B, member RAS oncogene family)
- STBD1 (starch binding domain 1)
- ULK2 (unc-51 like autophagy activating kinase 2)
